Gene list: Human betaherpesvirus 5 envelope protein UL78 (gene: UL78)
Species: Homo sapiens
Database: Enrichr library Virus-Host PPI P-HIPSTer 2020
Set type: human proteins that interact, or are predicted to interact, with a virus or viral protein
Resource: http://phipster.org/

Genes (20):
- APP (amyloid beta precursor protein)
- ATM (ATM serine/threonine kinase)
- BAG3 (BAG cochaperone 3)
- BRCA1 (BRCA1 DNA repair associated)
- CASK (calcium/calmodulin dependent serine protein kinase)
- ESR1 (estrogen receptor 1)
- GRB2 (growth factor receptor bound protein 2)
- SFN (stratifin)
- SRC (SRC proto-oncogene, non-receptor tyrosine kinase)
- STAT1 (signal transducer and activator of transcription 1)
- STAT3 (signal transducer and activator of transcription 3)
- UBC (ubiquitin C)
- VARS1 (valyl-tRNA synthetase 1)
- VCAM1 (vascular cell adhesion molecule 1)
- YWHAB (tyrosine 3-monooxygenase/tryptophan 5-monooxygenase activation protein beta)
- YWHAE (tyrosine 3-monooxygenase/tryptophan 5-monooxygenase activation protein epsilon)
- YWHAG (tyrosine 3-monooxygenase/tryptophan 5-monooxygenase activation protein gamma)
- YWHAH (tyrosine 3-monooxygenase/tryptophan 5-monooxygenase activation protein eta)
- YWHAQ (tyrosine 3-monooxygenase/tryptophan 5-monooxygenase activation protein theta)
- YWHAZ (tyrosine 3-monooxygenase/tryptophan 5-monooxygenase activation protein zeta)
